Organism: Homo sapiens
Source: Gene Ontology annotations
Aspect: biological process
Evidence codes: IEA electronic annotation; IMP mutant phenotype; ISS sequence or structural similarity

Genes annotated directly (6):
- CCN3 (cellular communication network factor 3): involved in, IMP PMID:21063504
- DUSP1 (dual specificity phosphatase 1): involved in, IMP (part of cellular response to chemokine) PMID:22991462
- GREM1 (gremlin 1, DAN family BMP antagonist): involved in, ISS
- NBL1 (NBL1, DAN family BMP antagonist): involved in, ISS; IEA
- SLAMF8 (SLAM family member 8): acts upstream of or within, ISS
- SLIT2 (slit guidance ligand 2): involved in, ISS

GO term: negative regulation of monocyte chemotaxis
Any process that decreases the frequency, rate, or extent of monocyte chemotaxis.
Identifier: GO:0090027
Parent terms: is a negative regulation of leukocyte chemotaxis; is a negative regulation of mononuclear cell migration; is a regulation of monocyte chemotaxis
Regulates: negatively regulates monocyte chemotaxis
